GOBP_POSTSYNAPTIC_DENSITY_ORGANIZATION
Mus musculus, MSigDB 2026.2.Mm, GO biological process

postsynaptic density organization

Exact source: GO:0097106

Members (70):
- Abi3 (ABI family member 3)
- Abi3bp (ABI family member 3 binding protein)
- Adgrl3 (adhesion G protein-coupled receptor L3)
- Arf6 (ARF GTPase 6)
- C1ql2 (complement component 1, q subcomponent-like 2)
- C1ql3 (C1q-like 3)
- Cadm1 (cell adhesion molecule 1)
- Caskin1 (CASK interacting protein 1)
- Cbln1 (cerebellin 1 precursor protein)
- Cdh2 (cadherin 2)
- Cfl1 (cofilin 1, non-muscle)
- Cit (citron)
- Cntnap1 (contactin associated protein-like 1)
- Cntnap2 (contactin associated protein-like 2)
- Cript (cysteine-rich PDZ-binding protein)
- Csmd2 (CUB and Sushi multiple domains 2)
- Ctnnd2 (catenin delta 2)
- Dbn1 (drebrin 1)
- Dgkz (diacylglycerol kinase zeta)
- Dlg1 (discs large MAGUK scaffold protein 1)
- Dlg2 (discs large MAGUK scaffold protein 2)
- Dlg3 (discs large MAGUK scaffold protein 3)
- Dlg4 (discs large MAGUK scaffold protein 4)
- Dlgap1 (DLG associated protein 1)
- Fgfr1 (fibroblast growth factor receptor 1)
- Git1 (GIT ArfGAP 1)
- Grid2 (glutamate receptor, ionotropic, delta 2)
- Hspa8 (heat shock protein family A (Hsp70) member 8)
- Il1rap (interleukin 1 receptor accessory protein)
- Iqsec2 (IQ motif and Sec7 domain 2)
- Itgb1 (integrin beta 1 (fibronectin receptor beta))
- Itgb3 (integrin beta 3)
- Lats1 (large tumor suppressor)
- Lrfn1 (leucine rich repeat and fibronectin type III domain containing 1)
- Lrfn4 (leucine rich repeat and fibronectin type III domain containing 4)
- Lrrc4 (leucine rich repeat containing 4)
- Lrrc4b (leucine rich repeat containing 4B)
- Lrrtm1 (leucine rich repeat transmembrane neuronal 1)
- Lrrtm2 (leucine rich repeat transmembrane neuronal 2)
- Magi2 (membrane associated guanylate kinase, WW and PDZ domain containing 2)
- Mpp2 (membrane protein, palmitoylated 2 (MAGUK p55 subfamily member 2))
- Nlgn1 (neuroligin 1)
- Nlgn2 (neuroligin 2)
- Nptx1 (neuronal pentraxin 1)
- Nrxn1 (neurexin I)
- Nrxn2 (neurexin II)
- Nrxn3 (neurexin III)
- Ntrk3 (neurotrophic tyrosine kinase, receptor, type 3)
- Ophn1 (oligophrenin 1)
- Ppfia2 (protein tyrosine phosphatase, receptor type, f polypeptide (PTPRF), interacting protein (liprin), alpha 2)
- Prickle1 (prickle planar cell polarity protein 1)
- Prickle2 (prickle planar cell polarity protein 2)
- Psd (pleckstrin and Sec7 domain containing)
- Pten (phosphatase and tensin homolog)
- Ptk2b (PTK2 protein tyrosine kinase 2 beta)
- Ptprd (protein tyrosine phosphatase receptor type D)
- Ptprs (protein tyrosine phosphatase receptor type S)
- Rapsn (receptor-associated protein of the synapse)
- Reln (reelin)
- Shank1 (SH3 and multiple ankyrin repeat domains 1)
- Shank2 (SH3 and multiple ankyrin repeat domains 2)
- Shank3 (SH3 and multiple ankyrin repeat domains 3)
- Sipa1l1 (signal-induced proliferation-associated 1 like 1)
- Slc30a1 (solute carrier family 30 (zinc transporter), member 1)
- Slitrk3 (SLIT and NTRK-like family, member 3)
- Syngap1 (synaptic Ras GTPase activating protein 1 homolog (rat))
- Tanc2 (tetratricopeptide repeat, ankyrin repeat and coiled-coil containing 2)
- Tmem108 (transmembrane protein 108)
- Zdhhc12 (zinc finger, DHHC domain containing 12)
- Zmynd8 (zinc finger, MYND-type containing 8)
